Gene list: 18172295-SuppTable3
Species: Homo sapiens
Database: Harmonizome dataset GeneSigDB Published Gene Signatures
Study: PMID:18172295
Link: http://genesigdb.org/genesigdb/signaturedetail.jsp?signatureId=18172295-SuppTable3
Set type: PubMedID
Association: gene-PubMedID associations by PubMedID of publication reporting gene signature
Measurement: association by data aggregation

Genes (394):
NR4A2 TXNRD3 TTLL1 GAL SMPD3 NEFL H1-0 EPAS1 AGRN ITGA7 HSD17B1 H3C8 SH3GL3 C1S ENAH MYCN TMOD1 HES1 APLP2 CGREF1 H2AC6 ABTB2 NR1H4 TULP3 PIK3CD
NPTX2 CDKN1C SNAP25 CRISPLD2 RAB13 PPARD FBP2 TFRC RPS20 CTSV H2AC17 TUBB3 RRAS RPS6KA2 MAFB UBE2S TLN2 EIF4EBP2 SYT11 ALPP CDC14B TIMP1 MFSD12 GNS ALDOC
TAC1 FKBP1B DUSP2 FUCA1 MT1H WASF1 CGA COL6A2 ALPG SQSTM1 GM2A PPM1E KLF2 RHOB HSPA1A SCP2 SORBS1 POR MAGEA4 KATNB1 ANKRD6 AKAP13 SPAG9 COTL1 CEL
H2AC13 ALDH4A1 CD9 DAZL DNM3 H2BC3 SLC9A1 ID2 FTCD SSX1 GPM6A BCL6 PIGV CRIP2 MARCKSL1 NFYA SNAI1 H3C2 ABAT TUBB6 ATP6V1D HLA-DPA1 IFI27 AREG GATA3
IGFBP3 CALM1 ADARB1 UNC119 BAIAP2 CAMTA1 FER SYN1 SLC25A31 PYY H2BC21 LIFR CDKL3 JPT1 NUP93 APLP1 DZANK1 SLC17A7 ID1 ARG2 ULBP2 PDLIM5 FGFR4 SLC6A8 RTN2
PFN2 H2BC8 STAT3 SMARCD3 SPTLC2 H2BC4 ZSWIM8 ATP6AP2 C3 HK1 L1CAM TXNIP WDR7 H1-6 DUSP1 TPM1 TFPI MET SELENOP MAPK8IP1 NEDD9 PTK2 HPSE SPP1 KRT18
MAGEA6 NRXN1 S100A4 ARMCX2 PCDH9 TLE4 ZCCHC14 NXN ERO1B ACADSB TMEM47 MYO9B ITGA6 DNAH3 KIAA0513 H3-4 SNAP23 IL13RA1 TUFT1 HBA2 ZNF556 H2AB3 HABP4 ATP1B1 DYRK3
PGBD5 JAG2 MAPRE3 FTL SPIB CYP26B1 GAGE1 PDGFRL TFEC SSX3 MAPT HPGD ATP13A2 PGF H1-2 BRCA2 HOXA1 G6PD MSX1 GMPR TSPAN12 NUDT11 H3C10 GPSM2 SH3BGR
TCEAL9 CCK MEF2C KCTD12 H2AC8 DLX2 KIF4A TKTL1 NAT1 ATP6V0D1 KIF5C ABCB1 MAGEC1 PSAP RRBP1 TOP2A PCLO EFHC1 KCNN2 MSH5 TENM1 H3C4 LAMP3 DZIP1 DMRT1
ALCAM H2AC25 POLR2L ZNF557 CYP1A1 DDX43 NTS STAT1 BIN1 IFIT1 NAP1L3 EGR1 NCAM1 NR4A1 TST PRKAR2B EFNB2 CXCL11 OGDHL DHRS2 FHL1 PPP2R3B CDH1 ASMTL BIK
ZNF10 GRN H4C12 MT1X EHHADH PFKFB3 ITSN1 RHCE SFXN3 VCX TUBB4A AKAP12 CTH GLUL SPINK2 H4C8 TRIP6 FGFR3 MAGEA3 PTGER4 CEP15 RASGRP2 RRAD CSRP2 SYT1
CSTA H3C12 SERPINE2 PHLDA2 ALDH2 CNTNAP2 JAG1 LHX2 CDKN1A FGFR1 CYRIA H2BC10 TIMP3 FBN1 SLC4A8 MLF1 EGR2 DDAH2 OAT SLC16A4 GLCE SERPINB5 FDXR MYBL1 CEP131
SOX4 ING1 DZIP3 HLA-DQA1 GLDC ALDH1A3 ZBTB18 MAGEA11 DDX4 ENPP2 BTG1 CFH TUBG1 UBD AKR1C3 RCN3 MAGEA9 BAIAP3 ADCY9 SDC4 FN1 CSPG5 PEG10 BIRC3 IER3
SLC12A8 NEU1 JUP SPAG6 HLA-DRB1 TROAP EGR4 PLS1 ITGBL1 CACNA1G PLK2 FLNA TFPI2 RAI2 PPL NRGN EPHA3 CCNA1 CGB3 PRPH DPEP3 PLXNB3 ACSL3 TAOK3 FOS
COL14A1 AASS SERPINI1 CCNF APOE ODC1 ATF7IP2 PRSS2 FSCN1 BEX3 KHK MGST3 CYP1B1 H4C2 RNF128 TFAP2C MT2A H2AC11 AHR HBA1 FGD6 HSPA2 FLNB SLC16A3 ABHD5
SORT1 BLTP1 MICAL2 HLA-DPB1 SSX2 CDH19 MAGEB2 AP5Z1 NAB2 HLA-DRB4 MT1E GAGE4 SWAP70 SERPINF1 IL15 GSN PAEP BMP2K DBN1
